GO term: voltage-gated monoatomic ion channel activity involved in regulation of postsynaptic membrane potential
Species: Macaca mulatta
Database: Gene Ontology annotations
Description: Any voltage-gated ion channel activity that is involved in regulation of postsynaptic membrane potential.
Identifier: GO:1905030
Synonyms: voltage gated ion channel activity involved in regulation of post-synaptic membrane potential; voltage gated ion channel activity involved in regulation of postsynaptic membrane potential; voltage-dependent ion channel activity involved in regulation of post-synaptic membrane potential; voltage-dependent ion channel activity involved in regulation of postsynaptic membrane potential; voltage-gated ion channel activity involved in regulation of post-synaptic membrane potential
Parent terms: is a voltage-gated monoatomic ion channel activity
Aspect: molecular function
Evidence codes: IBA biological aspect of ancestor; IEA electronic annotation

Genes annotated directly (2):
- KCND2 (potassium voltage-gated channel subfamily D member 2): enables, IBA; IEA
- KCNK1 (potassium two pore domain channel subfamily K member 1): enables, IEA
